Helicobacter pylori J99: curated Gene Ontology annotations
Source: UniProt-GOA
Evidence codes: EXP inferred from experiment; IDA direct assay; IMP mutant phenotype; IPI physical interaction; ISS sequence or structural similarity

cytoplasm (cellular component, GO:0005737)
- hemN (Oxygen-independent coproporphyrinogen III oxidase): located in, ISS
- rnj (Ribonuclease J): located in, ISS
- ahpC (Alkyl hydroperoxide reductase C): located in, ISS
- dnaN (Beta sliding clamp): located in, ISS
- gdhA (NADP-specific glutamate dehydrogenase): located in, ISS
- glnA (Glutamine synthetase): located in, ISS

host cell cytosol (cellular component, GO:0044164)
- ctkA (Serine/threonine-protein kinase CtkA): located in, IDA PMID:21098302

host cell nucleus (cellular component, GO:0042025)
- ctkA: located in, IDA PMID:21098302

plasma membrane (cellular component, GO:0005886)
- dadA (D-amino acid dehydrogenase): located in, ISS
- cdsA (Phosphatidate cytidylyltransferase): located in, ISS
- jhp_1377 (Protoporphyrinogen IX oxidase): located in, ISS
- frdA (Fumarate reductase flavoprotein subunit): located in, ISS
- lpxE (Lipid A 1-phosphatase): located in, ISS
- corA (Magnesium transport protein CorA): located in, ISS
- feoB (Fe(2+) transporter FeoB): located in, ISS
- dgkA (Diacylglycerol kinase): located in, ISS
- lpxF (Lipid A 4'-phosphatase): located in, ISS
- dcuA (C4-dicarboxylate transporter DcuA): located in, ISS
- cagE (Type IV secretion system protein CagE): located in, ISS

(S)-2-(5-amino-1-(5-phospho-D-ribosyl)imidazole-4-carboxamido) succinate lyase (fumarate-forming) activity (molecular function, GO:0070626)
- purB (Adenylosuccinate lyase): enables, ISS

2-amino-4-hydroxy-6-hydroxymethyldihydropteridine diphosphokinase activity (molecular function, GO:0003848)
- folK (2-amino-4-hydroxy-6-hydroxymethyldihydropteridine pyrophosphokinase): enables, ISS

2-methylisocitrate dehydratase activity (molecular function, GO:0047456)
- acnB (Aconitate hydratase B): enables, ISS

3'-5' DNA helicase activity (molecular function, GO:0043138)
- recG (ATP-dependent DNA helicase RecG): enables, ISS

4 iron, 4 sulfur cluster binding (molecular function, GO:0051539)
- hemN: enables, ISS
- acnB: enables, ISS

5'-3' DNA helicase activity (molecular function, GO:0043139)
- dnaB (Replicative DNA helicase DnaB): enables, ISS

5'-3' RNA exonuclease activity (molecular function, GO:0004534)
- rnj: enables, ISS

ATP hydrolysis activity (molecular function, GO:0016887)
- recG: enables, ISS
- dnaB: enables, ISS

ATP-dependent diacylglycerol kinase activity (molecular function, GO:0004143)
- dgkA: enables, ISS

D-glycero-beta-D-manno-heptose 1,7-bisphosphate 7-phosphatase activity (molecular function, GO:0034200)
- gmhB (D-glycero-beta-D-manno-heptose-1,7-bisphosphate 7-phosphatase): enables, ISS

GTP cyclohydrolase I activity (molecular function, GO:0003934)
- jhp_0893 (NIF3-like metal-binding protein): enables, ISS

L-glutamate dehydrogenase (NADP+) activity (molecular function, GO:0004354)
- gdhA: enables, ISS

N6-(1,2-dicarboxyethyl)AMP AMP-lyase (fumarate-forming) activity (molecular function, GO:0004018)
- purB: enables, ISS

NAD binding (molecular function, GO:0051287)
- gapA (Glyceraldehyde-3-phosphate dehydrogenase): enables, ISS

NAD+ binding (molecular function, GO:0070403)
- hom (Homoserine dehydrogenase): enables, ISS

NADH-dependent peroxiredoxin activity (molecular function, GO:0102039)
- ahpC: enables, ISS

RNA endonuclease activity (molecular function, GO:0004521)
- rnj: enables, ISS

aconitate hydratase activity (molecular function, GO:0003994)
- acnB: enables, ISS

aspartate ammonia-lyase activity (molecular function, GO:0008797)
- aspA (Aspartate ammonia-lyase): enables, ISS

coproporphyrinogen dehydrogenase activity (molecular function, GO:0051989)
- hemN: enables, ISS

enoyl-[acyl-carrier-protein] reductase (NADH) activity (molecular function, GO:0004318)
- fabI (Enoyl-[acyl-carrier-protein] reductase [NADH] FabI): enables, ISS

glutamate racemase activity (molecular function, GO:0008881)
- murI (Glutamate racemase): enables, EXP PMID:17568739; enables, EXP PMID:19097892; enables, EXP PMID:22877632

glutamine synthetase activity (molecular function, GO:0004356)
- glnA: enables, ISS

glyceraldehyde-3-phosphate dehydrogenase (NAD+) (phosphorylating) activity (molecular function, GO:0004365)
- gapA: enables, ISS

homoserine dehydrogenase activity (molecular function, GO:0004412)
- hom: enables, ISS

identical protein binding (molecular function, GO:0042802)
- ureI (Acid-activated urea channel): enables, IPI with UniProtKB:P56874 PMID:23222544
- rnj: enables, ISS
- ftnA (Bacterial non-heme ferritin): enables, IPI with UniProtKB:Q9ZLI1 (occurs in cytoplasm) PMID:17092930; enables, IPI with UniProtKB:Q9ZLI1 (occurs in cytoplasm) PMID:23698367
- murI: enables, IPI with UniProtKB:Q9ZLT0 PMID:17568739
- fabI: enables, ISS

isocitrate dehydrogenase (NADP+) activity (molecular function, GO:0004450)
- icd (Isocitrate dehydrogenase [NADP]): enables, ISS

mRNA 3'-UTR binding (molecular function, GO:0003730)
- acnB: enables, ISS

mRNA binding (molecular function, GO:0003729)
- acnB: enables, ISS

magnesium ion binding (molecular function, GO:0000287)
- gmhB: enables, ISS
- ctkA: enables, IDA PMID:21098302

nucleotide binding (molecular function, GO:0000166)
- ctkA: enables, IDA PMID:21098302

peptidoglycan glycosyltransferase activity (molecular function, GO:0008955)
- ftsW (Probable peptidoglycan glycosyltransferase FtsW): enables, ISS

phosphatase activity (molecular function, GO:0016791)
- lpxE: enables, IMP PMID:22216004
- lpxF: enables, IMP PMID:22216004

phosphatidate cytidylyltransferase activity (molecular function, GO:0004605)
- cdsA: enables, ISS

protein homodimerization activity (molecular function, GO:0042803)
- rnj: enables, ISS

protein serine/threonine kinase activity (molecular function, GO:0004674)
- ctkA: enables, IDA PMID:21098302

protein-exporting ATPase activity (molecular function, GO:0008564)
- cagE: enables, ISS

succinate dehydrogenase (quinone) activity (molecular function, GO:0008177)
- frdA: enables, ISS

tRNA dihydrouridine synthase activity (molecular function, GO:0017150)
- dus (Probable tRNA-dihydrouridine synthase): enables, ISS

thioredoxin-dependent peroxiredoxin activity (molecular function, GO:0140824)
- bcp (Putative peroxiredoxin bcp): enables, ISS

zinc ion binding (molecular function, GO:0008270)
- gmhB: enables, ISS

L-glutamate biosynthetic process (biological process, GO:0097054)
- gdhA: involved in, ISS

L-methionine biosynthetic process (biological process, GO:0071265)
- hom: involved in, ISS

L-threonine biosynthetic process (biological process, GO:0009088)
- hom: involved in, ISS

fatty acid elongation (biological process, GO:0030497)
- fabI: involved in, ISS

heme biosynthetic process (biological process, GO:0006783)
- hemN: involved in, ISS

lipid A biosynthetic process (biological process, GO:0009245)
- lpxE: involved in, IMP PMID:22216004
- lpxF: involved in, IMP PMID:22216004

positive regulation of cytokine production (biological process, GO:0001819)
- ctkA: involved in, IDA PMID:17993522; involved in, IDA PMID:21098302

positive regulation of non-canonical NF-kappaB signal transduction (biological process, GO:1901224)
- ctkA: involved in, IDA PMID:17993522

positive regulation of peptidyl-serine phosphorylation (biological process, GO:0033138)
- ctkA: involved in, IDA PMID:21098302

propionate catabolic process (biological process, GO:0019543)
- acnB: involved in, ISS

protein homotetramerization (biological process, GO:0051289)
- rnj: involved in, ISS

regulation of DNA-templated transcription (biological process, GO:0006355)
- fur (Ferric uptake regulation protein): involved in, EXP PMID:19399190

symbiont-mediated activation of host NF-kappaB cascade (biological process, GO:0085033)
- ctkA: involved in, EXP PMID:21098302; involved in, EXP PMID:28759055

symbiont-mediated evasion of host innate immune response (biological process, GO:0141043)
- lpxE: involved in, IMP PMID:22216004
- lpxF: involved in, IMP PMID:22216004

tricarboxylic acid cycle (biological process, GO:0006099)
- acnB: involved in, ISS
